essential tremor 1
Danio rerio, Alliance of Genome Resources disease annotations

An essential tremor that has material basis in heterozygous mutation in the DRD3 gene on chromosome 3q13.31.

Identifier: DOID:0111428
Synonyms: ETM1; familial essential tremor 1; FET1; Hereditary Essential Tremor, 1
Parent terms: is a autosomal dominant disease; is a essential tremor
Evidence codes: IEA electronic annotation

Associated genes (1):
- drd3 (dopamine receptor D3): implicated via orthology, IEA based on DRD3 (Hsa)
